GO term: positive regulation of calcium ion-dependent exocytosis
Species: Sus scrofa
Database: Gene Ontology annotations
Description: Any process that activates or increases the frequency, rate or extent of calcium ion-dependent exocytosis.
Identifier: GO:0045956
Synonyms: up regulation of calcium ion-dependent exocytosis; up-regulation of calcium ion-dependent exocytosis; upregulation of calcium ion-dependent exocytosis
Parent terms: is a regulation of calcium ion-dependent exocytosis; is a positive regulation of regulated secretory pathway
Regulates: positively regulates calcium-ion regulated exocytosis
Child terms with annotated genes: positive regulation of calcium ion-dependent exocytosis of neurotransmitter (1); positive regulation of acrosomal vesicle exocytosis (2)
Aspect: biological process
Evidence codes: IBA biological aspect of ancestor; ISS sequence or structural similarity

Genes annotated directly (1):
- KCNB1 (potassium voltage-gated channel subfamily B member 1): involved in, ISS

Genes annotated directly: involved in, IBA (8):
- CACNA1C (calcium voltage-gated channel subunit alpha1 C)
- CACNA1F (calcium voltage-gated channel subunit alpha1 F)
- CACNA1G (calcium voltage-gated channel subunit alpha1 G)
- CACNA1I (calcium voltage-gated channel subunit alpha1 I)
- DOC2A (double C2 domain alpha)
- DOC2B (double C2 domain beta)
- DOC2G (double C2 domain gamma)
- RPH3A (rabphilin 3A)

Further genes annotated to more specific terms (3):
HYAL3, SYT1, ZP3
